Organism: Dictyostelium discoideum
Source: Gene Ontology annotations
Aspect: molecular function
Evidence codes: IBA biological aspect of ancestor; IEA electronic annotation

Genes annotated directly: enables, IBA (9):
DDB_G0267526, DDB_G0276445, DDB_G0285709, DDB_G0293674, DDB_G0293678, hspB, hspE-1, hspE-2, mhsp70

Genes annotated directly: enables, IEA (4):
- ddj1
- DDB_G0278789
- DDB_G0282313
- DDB_G0291568

Further genes annotated to more specific terms (15):
ttc4, DDB_G0289669, DDB_G0278179, DDB_G0268042, DDB_G0288215, DDB_G0269614, DDB_G0268852, DDB_G0292530, DDB_G0275389, DDB_G0295729, DDB_G0281775, DDB_G0289403, sti1, DDB_G0268850, DDB_G0268848

GO term: heat shock protein binding
Binding to a heat shock protein, a protein synthesized or activated in response to heat shock.
Identifier: GO:0031072
Parent terms: is a protein binding
Child terms with annotated genes: Hsp70 protein binding (11); Hsp90 protein binding (9)
